oxygen sensor activity
Macaca mulatta, Gene Ontology annotations

Binding to and responding, e.g. by conformational change, to changes in the cellular level of oxygen (O2).

Identifier: GO:0019826
Parent terms: is a molecular sensor activity
Aspect: molecular function
Evidence codes: IEA electronic annotation

Genes annotated directly (3):
- EGLN2 (egl-9 family hypoxia inducible factor 2): enables, IEA
- NDUFS2 (NADH:ubiquinone oxidoreductase core subunit S2): enables, IEA
- PARK7 (Parkinsonism associated deglycase): enables, IEA
